Organism: Homo sapiens
Source: Harmonizome dataset DISEASES Text-mining Gene-Disease Association Evidence Scores 2025
Set type: disease
Association: gene-disease associations from automated text-mining of biomedical literature
Measurement: association by text-mining

Genes (432):
PSTPIP1, MYOM2, TNF, MEFV, DSG1, IL1B, IL36RN, CRP, IL17A, EDNRB, IL1A, IL36R, LPIN2, NOD2, NLRP3, MVK, IL6, CARD14, PSTPIP2, PRTN3, CXCL8, IL1RN, DSG3, IFNG, CD4,
NLRP12, CASP1, CAMP, ALB, IL10, MPO, IL18, NUCB1, CSF3, EDNRA, IL4, WDR1, PTPN12, IL22, CD8A, COL17A1, NLRC4, FN1, IL2, NCSTN, FLG2, FLG, ERV3-1, ERVFRD-1, TNFRSF1A,
DST, WAS, SETBP1, PPP3CA, IL13, ERVW-1, NLRP1, IL5, AP1S3, CSF2, JAK1, TLR2, GPT, C3, DSC1, IFNA1, IL1R1, PTPN6, MADCAM1, PLG, PSENEN, TLR4, IL31, STAT3, TNFAIP3,
TGFB1, DEFB4A, SPEG, ITGB2, PLK4, LTF, ELANE, IL17F, MYD88, JAK2, IL23R, KRT10, IL17RA, RNASE7, AIM2, DSG4, NFKB1, DEFB103A, IL1RAP, PSMB8, TNFRSF8, IL38, GUK1, IL36G, TYK2,
AKT1, BTK, ADA2, DSC3, PLCG2, MMP9, CDH17, NR4A1, NFKBIA, ICAM1, PTGS2, TRAF3IP2, JAK3, DOCK8, KCNMA1, BBOX1, F2, INS, STAT1, CASP3, OTULIN, PKN1, FUT2, IL33, CD2,
ELN, FBLIM1, CD19, JUN, RIPK1, CXCL1, LYPD4, IFNA2, CCL2, C4B, PYCARD, DSG2, SRC, HSPD1, STING1, CCL5, PDE4A, IL18BP, CLPP, IL23A, DSP, SELENOO, POMP, IL12RB1, FES,
BCL2, CD68, C4A, VCAM1, F3, CASP8, MTOR, SERPINH1, PIK3CD, IL19, TRIP10, TYR, CARD9, GSDMD, CXCL10, PIK3CG, CTSG, PIK3CB, TSLP, ACE, FCGR3B, CTSC, DEFB1, FOXP3, PIK3CA,
CARD18, CDSN, SELE, EGF, LACC1, TLR9, ACTB, PKN2, IRAK4, FCGR3A, APH1B, S100A7, IL3, IFNA17, IFNA5, POMC, PSMA3, MSRA, SPINK5, IFNA4, ITGAL, PXDNL, PXDN, IFNA16, GAPDH,
IFNA7, IFNA10, IFNA14, IFNA21, CD1C, IFNA6, IFNA8, IFNA13, UBA1, IL25, CD40LG, TRNT1, CD1B, IL17C, NCAM1, HMOX1, IL36A, TPI1, PTPN18, CD207, CD1A, PPL, IL37, CD1E, CXCR1,
G6PD, RNF31, MMP2, IL36B, HLA-DRB1, RAB3IL1, RHOA, SAA1, TLR3, IKBKG, NCF1, H6PD, CD34, CYBB, SAA2, CCL20, SYK, CDH1, IARS2, EPHX2, KLK5, TAC1, CD5, IL15, SELENOK,
IFIH1, FGF7, CD1D, STAT4, IL26, CD40, FASLG, KIT, TP53, GUCY2D, RBCK1, EXOC1, DEFB4B, ACHE, ADA, IL12RB2, KRT1, IL9, ITGAM, POM121, NLRP6, RNASEH2B, ATG16L1, PPARG, SAMHD1,
PTPRC, PTH, CCL3, RIPK2, IGF1, EGFR, IL18RAP, DFFA, CLEC7A, GPT2, TNFRSF25, CASP9, VWF, CYCS, RIPK3, IFNB1, CCR5, PPIG, ITGAX, KNG1, PSMB4, MAPK3, CCL17, CXCL9, CCL4,
SELL, AIF1L, TIMP1, DCD, CYP1A2, CTLA4, IL16, CXCR2, PSMG2, GZMB, TPMT, AZU1, CYP3A4, HLA-B, NOD1, ATP4A, GLS2, CLPX, MMP1, SH3BP2, RAG1, TRIM21, CTRB2, BAX, IL18R1,
HTN3, ATP12A, VTN, CD163, EPHA4, CTRB1, FGF2, HOXD13, EVPL, IL7, CCDC6, CCR6, PLPP2, CARD8, SNRNP70, HPR, PSEN1, SHARPIN, CD28, IKBKB, ANXA5, CD80, CHUK, RNASEH2C, CMA1,
CYBA, CXCL2, CCRL2, REL, SPN, S100A12, PKP3, CALCOCO2, PEPD, PIK3C2A, IVL, IARS1, LGALS3, SELENON, ARPC1B, MGAM, NCF4, TRAF6, TNFSF11, CKB, PRF1, SI, CD274, PMVK, EPO,
CKMT2, CKMT1B, C5AR1, ABL1, XIAP, SEC11C, TLR7, CKM, PI3, IL24, CCR1, TNFRSF10A, RELA, MYH14, HP, IL10RB, TIA1, DCLRE1C, RNASEH2A, ERAP1, APOH, FUT4, POGLUT1, LTA, LRBA,
SERPING1, NLRP7, PLEC, CTRL, CD7, C1R, AHR, TNFSF13B, RPS16, GPX3, AMY2A, PECAM1, C1S, GPX6, GPX5, CD86, GPX8, IL10RA, GPX7, CCL27, OCLN, SOCS1, IL1R2, IFI16, PNLIP,
SEC11A, TJP1, GPX2, PTPN22, CXCL16, FGF10, HTRA1

Gene list: Pyoderma
Pyoderma is a skin infectious disease where the infection is pyogenic causing the formation of pus. (Human Disease Ontology, DOID_4223)
